Set: FOXC1 human tf ARCHS4 coexpression
Species: Homo sapiens
Database: Enrichr library ARCHS4 TFs Coexp
Set type: genes whose expression correlates most with the named gene across public RNA-seq samples
Resource: http://amp.pharm.mssm.edu/archs4

Genes (299):
AC009336.19, ADAMTS1, AEN, AKT1S1, AL589743.1, ALX4, ALYREF, AMOT, ANKRD30BL, AP3D1, ARHGDIA, ATAD3A, ATF3, ATF4, ATN1, ATXN2L, B4GALT2, BCOR, BOP1, BRD2, C1QBP, CABLES1, CAPN15, CARM1, CCDC86,
CDC25A, CDC42EP1, CDK12, CDK16, CDKN2A, CDT1, CEBPG, CHAF1A, CHERP, CLUH, CNOT3, COCH, CRTAP, CSN3, CSNK1E, DAZAP1, DDX11, DDX54, DHFR, DHX9, DIDO1, DLX4, DUS1L, DVL1, E2F1,
ECI1, EEF2, EFNB2, EIF4G1, EMD, ENTR1, ENTREP3, ESPL1, EXO1, FBRSL1, FBXL19, FGFRL1, FKBP4, FLT4, FOXD1, FOXF2, FOXK2, FOXM1, FOXRED2, GCN1, GEMIN4, GOLGA2P7, GTF3C1, GTF3C4, H1-10,
H2AX, HASPIN, HCFC1, HDGF, HES4, HEY1, HMX1, HNRNPAB, HNRNPL, HNRNPU, HNRNPUL1, HOXA10, HOXA11, HOXA13, HOXA3, HOXA4, HOXA5, HOXA6, HOXA9, HOXB3, HOXB6, HOXB9, HOXC11, HOXC13, HOXC4,
HOXC6, HOXC9, HOXD10, HOXD11, HOXD13, HOXD8, HOXD9, HUWE1, ICMT, ILF3, INCENP, INO80E, IQGAP3, IRAK1, IRF2BP1, IRS4, ISL2, JAG2, JMJD4, JMJD8, KCTD15, KDM5C, KHSRP, KIF7, KLHL15,
KMT2B, KMT5A, KPNB1, LINC02693, LMNB2, LRFN1, LRP3, MAZ, MBD3, MCIDAS, MCM2, MCM4, MDC1, MEN1, MEPCE, MFRP, MICALL1, MKI67, MNX1, MRPL42P4, MRPS2, MTA1, MYBBP1A, MYBL2, NAA10,
NCR3LG1, NKX2-4, NKX2-5, NLE1, NME2, NOC2L, NOP14, NRARP, NRTN, NSD1, NUFIP2, NUP153, NUP205, PAK4, PAQR4, PARP1, PES1, PGAM5, PIM3, PIP5K1A, PKN3, PLAGL2, PMAIP1, POLE, POLR2A,
POM121, PPAN, PPRC1, PRDM13, PRMT2IP, PRPF19, PRPF8, PRRC2A, PRRC2B, PTBP1, PTPRU, PWP2, RABL6, RAC3, RAI1, RAVER1, RBM42, RCC1, RECQL4, RFWD3, RLBP1, RNF187, RNF40, RP5-862P8.2, RP6-24A23.6,
RPE65, RPL4, RPS17, RPS2, RPS4X, RPS8, RRP1, RRP1B, SAMD11, SAMD4B, SCAF1, SCARA5, SCARF2, SCML1, SCRIB, SENP3, SERBP1, SESN2, SETD1A, SF3A1, SF3A2, SF3B3, SFRP5, SH3GL1, SHMT2,
SIX1, SIX2, SKI, SLC16A8, SLC1A5, SLC25A10, SLC2A4RG, SLC4A2, SLC7A1, SLFN11, SMAD6, SMARCA4, SMC1A, SMG5, SNAPC4, SNRPA, SPEN, SRCAP, SRF, SRM, SRRT, SSRP1, STC2, STRN4, STUB1,
TAOK2, TBX1, TBX18, TCOF1, TFAP2A, THOP1, TICRR, TLE3, TLX1, TMEM201, TMEM250, TNPO2, TOB2, TOMM20, TOMM40, TONSL, TRAP1, TRIM11, TRIM28, TRMT61A, TRRAP, TTLL12, U2AF2, UBA2, UBALD1,
UBE2M, UBE2S, UBE3C, UNC5B, UPF1, URB1, URB2, WDR5, WIZ, ZBTB12, ZBTB21, ZDHHC8, ZMYND19, ZNF282, ZNF503, ZNF512B, ZNF598, ZNF628, ZNF629, ZNF646, ZNF664, ZNF711, ZNF768, ZNF777
